# hsa-miR-4453

Organism: Homo sapiens
Source: Harmonizome dataset TargetScan Predicted Nonconserved microRNA Targets
Set type: microRNA
Association: target gene-microRNA associations predicted using nonconserved miRNA seed sequences
Measurement: association by computational motif search

Genes (302):
CEP57L1 CDY1B MSS51 ZNF761 COLEC11 EDN3 ZCWPW2 CCDC179 CDY1 CCDC25 PLET1 LAD1 TMPRSS11BNL CLCC1 GK5 FAM149A MOSPD2 CRIPTO SLC35F2 RIPK2 FERRY3 C3orf22 UBR2 SPRED2 CYP4F3
LANCL1 PLPPR4 CYP4F2 CCDC184 DAP3 ZBTB7B TLCD2 FEZ2 KCNE2 LOC253044 RLIM PRX SMCO1 ROBO1 TMBIM1 BCL2L14 FAM120C SMAD5 NPTX2 TRIM47 MBTPS1 COASY AZIN1 ORC1 ARHGEF39
FGD2 CYP19A1 ZNF564 C3orf38 CYP24A1 KIF5B PRH2 SMPX GIMAP4 NAAA IGFN1 DPP10 FSHB NECAB3 SLA2 TMEM81 FBXO27 RPGR GPNMB PMPCB PSIP1 ABTB3 TM4SF20 GP2 HNRNPAB
PTK2B RAD18 WDR3 USP19 SEPTIN10 ASB4 SLC31A2 TNFRSF10B NPAS2 MED22 TMEM87A SDCBP2 RIMOC1 F3 ZKSCAN5 UBA52 DSTYK TIPRL GIPC3 MPIG6B MCAT YTHDC1 CYTL1 CDK17 TCEAL8
MPEG1 CROT CNGB3 TTLL3 LOC100132146 PABIR2 EPAS1 TSHR USP6NL ADGRL4 AHCYL2 PPHLN1 ATP6V1C1 TRRAP PKHD1 TMEM65 HOPX PPM1F ZNF623 EGR3 MFAP1 BTBD6 KLHDC7A MPP2 GBP4
ALDH1L2 TRIM62 CLDN9 WASHC3 PDZK1 LYPD5 TYRO3 CDNF TOMM7 LYRM2 NEUROD1 SAMD7 XPO1 TXNL1 LLPH MRPS35 CHCHD7 MAPK1 LRFN3 PRELP COG5 CASP10 IPO11 RIPK4 PPM1M
RNF180 ATP6V1B2 CCNT2 USP38 LRRC10 DAAM1 DORIP1 SRA1 CX3CR1 ZNF544 ICAM1 JAM3 ADRA1D AKR1B15 AKR1B10 GARIN1B ARID2 HS2ST1 H3C12 APOL3 TIAM2 LAMC1 DNAL1 ARPC2 PXN
VPS29 TIPE3 RNASE6 SHISA9 CDKN1B SARDH TMLHE ATP8B4 PRKAR1A EDDM3B ALCAM CPN2 FAT1 HOXA4 RTCB RFWD3 ZNF71 TANC1 PRXL2B FAABTP TUBA1A INSR ARSD FABP5 PKN2
PRDM2 PJA2 UTP14C NHEJ1 GABARAP MLST8 TTLL11 PHTF2 SREK1 ZNF578 FABP4 COMMD9 NEBL LEPROTL1 PIK3C2B MCAM MRAP2 ELAC2 ANP32B GPC5 TRIP11 SLC36A2 GTF2I OPRM1 DNAJC18
GABRA3 PDZD2 IRX2 SOWAHB SH3GL2 EIF5B ARHGEF11 BLOC1S2 AGPAT5 B3GLCT LYRM1 ATAD3C EDDM3A GFRA2 ADGRE3 RALGAPA1 TMEM64 TNS1 MSH3 GUF1 XKR5 PIM1 ACTN2 ADIPOR1 SP110
ALDH1B1 ARIH1 ATG5 EML1 KMT2A ADPRH ACO1 GSE1 TGFA ZIC5 PEX12 RPL31 FBXL5 EIF2D NAIP PARP1 MKRN2 GZF1 DMXL2 HMGXB4 MAP2 MCL1 CRP CSRP1 CA12
GBP5 LRRC14 CAP2 APBB1IP GNAT1 ITM2C IL38 CILK1 INTS7 PRR18 ZNF200 WIPF1 RBM33 FKBP1A CHD2 NOL9 CDC14A DNMT3A ARHGEF33 SLC30A8 ESS2 IBA57 ILDR1 CAAP1 AMPH
BHLHE40 GFRA1

Link: http://www.targetscan.org/cgi-bin/targetscan/vert_70/targetscan.cgi?mirg=hsa-miR-4453
